# dolichol kinase activity

Organism: Drosophila melanogaster
Source: Gene Ontology annotations
Aspect: molecular function
Evidence codes: IBA biological aspect of ancestor; IEA electronic annotation; ISS sequence or structural similarity

Catalysis of the reaction: CTP + dolichol = CDP + dolichyl phosphate.

Genes annotated directly (1):
- Dolk (Dolichol kinase): enables, IEA; ISS; IBA

Identifier: GO:0004168
Parent terms: is a kinase activity; is a phosphotransferase activity, alcohol group as acceptor
